developmental and epileptic encephalopathy 63
Drosophila melanogaster, Alliance of Genome Resources disease annotations

A developmental and epileptic encephalopathy characterized by onset in the first months to years of life of refractory infantile spasms and myoclonic seizures and evere to profound developmental delay that has material basis in homozygous or compound heterozygous mutation in the CPLX1 gene on chromosome 4p16.

Identifier: DOID:0080426
Synonyms: CPLX1-RELATED CONDITION; DEE63; early infantile epileptic encephalopathy 63; EIEE63
Parent terms: is a early infantile epileptic encephalopathy; is a autosomal recessive disease; is a developmental and epileptic encephalopathy
Evidence codes: IEA electronic annotation

Associated genes (1):
- cpx (complexin): implicated via orthology, IEA based on CPLX1 (Hsa)
